Organism: Dictyostelium discoideum
Source: Gene Ontology annotations
Aspect: molecular function
Evidence codes: IBA biological aspect of ancestor; IEA electronic annotation; ISS sequence or structural similarity

Genes annotated directly (2):
- tkt-1 (hypothetical protein): enables, IEA; ISS; IBA
- tkt-2 (hypothetical protein): enables, IEA; ISS; IBA

GO term: transketolase activity
Catalysis of the reversible transfer of a 2-carbon ketol group (CH2OH-CO-) from a ketose phosphate donor to an aldose phosphate acceptor.
Identifier: GO:0004802
Parent terms: is a transketolase or transaldolase activity
